# hsa-miR-485-3p

Organism: Homo sapiens
Source: ENCORI (starBase), predicted sites supported by Argonaute CLIP-seq

Targets (883):
OSBPL8, MOSMO, SSH1, NEDD4, SAP18, PHACTR2, TRIM2, FOXN3, JAG2, LY75, VAPA, UHMK1, MAFB, DOCK4, RNF19A, FCHO2, HSD17B12, EDIL3, XPO7, TRIM8, SOAT1, ARHGAP29, TARDBP, ZSWIM6, IKZF2,
TSPYL4, AZIN1, GALC, RNF145, TMEM245, DDX39A, TMEM123, CHKA, NPNT, MPZL3, GAPVD1, AGO1, RAB3C, LIN28B, MBNL3, PNN, CDC42SE2, TGIF2, E2F7, QSOX2, ZNF680, PHC3, ABHD17B, SNAI2, PREX2,
ZNF302, CCDC117, GPX8, NOM1, DESI2, ACTB, SRSF2, BNIP3L, PPP1R2, RPS6KA3, MAT2B, SMC1A, KCTD10, NUAK1, PPP1CC, PLK2, CALU, STYX, MFN2, SAV1, PDCD4, USP7, RFX5, LEPR, PI4K2A,
TBC1D20, PIGO, LANCL1, NALCN, E2F3, AC073508.2, CALML4, MAPKAPK2, ACVR2B, DDX21, FAS, ELAVL2, ZNF367, SNRPN, RPL22, TMED5, TBCA, SYPL1, DAPK1, PLSCR1, PRMT9, CEP170, SEC24A, FBXO25, RNF2,
ATF3, CETN3, SMARCE1, ABTB2, DNAJC5, TBC1D13, MYO1E, B3GLCT, HOOK3, DCBLD2, RFX3, PCSK6, CD81, CXCL1, ATP2B4, DDX5, KLHL28, NEGR1, AQR, HNRNPH2, FZD5, ATP11B, MOB1B, KBTBD6, SEL1L,
NAMPT, EFNA4, ICMT, CDCA7L, C5orf24, CPE, AKAP11, EIF4G1, TOMM5, SMG1, TAPT1, ZNF576, FN3KRP, ZHX2, MTX3, OSBPL10, CPD, VPS36, DTL, GOLGA7B, VAMP3, AK3, RBM27, TULP4, DSTYK,
OGA, MECOM, ARK2N, S100PBP, EAF1, IL1RAP, ADAMTS4, DEK, PDHX, RAB8B, ACTR2, RCBTB1, USP34, TMSB10, GNB1, ETNK1, CLN8, FEZ2, TNKS2, OSTC, ZNF655, CCND2, IGF2BP1, TWSG1, SRSF7,
SRP9, DYRK1A, SCAMP5, SMAP2, ARF6, EFCAB14, ZBED6, UBE2W, MYCBP, FMNL2, RNF146, ASTN1, LCOR, TOMM20, CHORDC1, BPNT2, CD59, SESTD1, SECISBP2L, SGPP1, CDC50A, KCNQ5, FRAT2, OPCML, CHMP5,
HNRNPD, PRC1, REV3L, DNAJA1, TNPO1, CLIP3, RBMS1, FNDC3B, TMEM65, SFMBT1, NRP1, HMGXB4, IQGAP1, RANGAP1, NECTIN3, UBE2E3, ZNF322, NXPE3, ALDH1B1, CGGBP1, TTL, METAP2, EMC4, CEP350, RIT1,
ATXN3, HMGCS1, RAPGEF2, SEMA3C, NPHP3-ACAD11, RPS6KB2, FAM222B, ZNF507, ITPRIPL2, AP3S1, PARD6B, HP1BP3, PTPRF, TEPSIN, OTUD4, CDC37L1, STARD13, NLK, STK17B, RBM26, BMI1, LSM8, API5, BTG2, KIF21A,
TGIF1, SENP3-EIF4A1, DDX17, TRMT6, ENSA, PURB, SC5D, PLCL2, FGF1, SRSF1, INO80D, SESN3, AC124312.1, ABI2, SLC39A10, REPS2, DCP2, C1orf115, PTPN2, DYRK2, GPR176, RAB5B, RAC1, SRD5A1, CALD1,
KLHL15, STK35, MAGT1, ESRP2, RUNX1T1, TCF4, ENPP4, DNM1L, ZNF775, YPEL5, SWAP70, TMEM87B, ZNF652, AC244197.3, PALS1, POLE, PIK3C2B, SAR1A, MS4A1, B4GAT1, CRAMP1, STX7, LRRFIP1, SS18, ACSL3,
TMED10, WDR7, PKIA, RNF38, FAM3C, PDXK, LIMD1, TMEM184B, ALDH1A1, IRAK1, RC3H1, DYNLT3, CS, RAP2A, PHC2, FZD3, RHOJ, ZNF567, MAP2K4, MMP2, RBM28, MYO1B, ZNF605, ZNF449, KANSL1L,
WAC, ZKSCAN1, G3BP1, SPCS1, FBN2, CAP2, GDA, TRAFD1, PIP4K2A, KIAA0513, STX3, THBS1, RIN2, CCNT2, SH3PXD2A, PTAR1, CLDN12, AFTPH, KLHDC10, ARHGAP20, MSH6, RGL1, AC107871.1, DDHD1, GNL3L,
TRIP6, SEMA7A, ABRACL, USF3, ARID2, ISCU, ITGAV, CPSF7, CD164, RAB14, KMT5A, DNAJB2, SUN1, SS18L1, CDC42EP1, RCN2, TSC22D2, MOB3B, PEAK1, PHLPP2, HMMR, FCHSD2, NAB1, SLAIN2, SYNGR2,
MIDEAS, LTAP1, G3BP2, SLC7A11, MYEF2, ATP1B1, AP001273.2, TLL1, ARHGAP12, NAA30, CHML, SLC7A2, KATNBL1, TM4SF1, KCNN4, GAS1, MKLN1, MIDN, RNF220, ZNFX1, MBIP, TENT5C, PM20D2, IFIT1, SPIN1,
HK1, PPP1R13B, NAP1L1, ABRAXAS1, CAV1, SRSF6, TXNL4A, RBM25, CELF1, DICER1, GCA, DCAF7, PDE10A, PIK3CB, NRAS, RPS6KA2, LNPK, MED13, NSD3, PGRMC1, NCEH1, SPRED2, AC068831.6, CYTH1, NF1,
ACTN4, PTPRJ, ENTPD7, RDX, KDM4A, CLOCK, CCNL2, ADGRG1, VLDLR, ZFAND5, CEP57, MED17, DNAJB4, NDUFB10, SURF4, BAZ2A, RGS5, MEGF9, RETREG3, RNF44, PPP1R12B, SEPTIN9, UBR3, NME5, LNX2,
AGAP3, SLC2A3, BRCC3, AJUBA, JCAD, DNMT1, GBE1, TNRC6A, YAF2, CENPU, ZNF292, SPATA13, MTHFD2, RPS6KB1, MAP1LC3B, SGK3, EPB41L5, CNOT6, SERPINB9, SFT2D3, NRIP1, PTBP3, RAB30, C1orf198, FADS1,
PLSCR3, PTTG1IP, PDCD6IP, MTMR9, NCAPD3, HNRNPH3, SPRY2, PRMT6, MAP2K1, CCND1, MGST1, QKI, ANGEL2, TMEM50B, PARP1, SSR1, ZNF264, MRPL42, ERBB4, ZNF780B, SERINC1, ATP8B1, APLP2, POGLUT3, EIF2AK1,
SATB1, RAB5A, WASHC4, ZNF92, LDLR, PLEKHH1, CNOT7, NOTCH2, FBXL7, ZNF25, SLC25A26, TRIM35, HOMER1, SDE2, PPM1A, GABARAPL1, SEPTIN2, MPZL2, AL138752.2, LBH, ELK4, CCT3, CTSB, VCL, REEP1,
RLIM, TMEM106B, SUCO, MARK1, RAD1, FAM20B, CSGALNACT2, ZNF202, MARS2, NUMB, TRIM25, BLOC1S6, RNF135, DUS4L-BCAP29, NSD2, GID8, AFF4, MRPL19, CDH13, RAB4A, ARL5B, ZC3H11A, ATL3, TRUB1, TNFRSF11B,
AP1AR, VCAN, NAV1, AFDN, ZMYND8, MZT1, LIFR, CD93, ZMAT1, ITGB1, ZNF445, CDK16, NTRK2, U2SURP, CDC42BPB, COX7C, MYCN, TSPAN12, MDM4, SFXN1, SIGMAR1, CKAP5, BOD1L1, PROX1, FUT9,
FOXQ1, ABHD6, LEPROT, KMT2C, CMTR1, LGR4, CARNMT1, YOD1, TET3, PUM2, MCL1, ANKRD27, CLIC4, WDR43, GANAB, MKNK2, ZNF200, GOLGA8A, AMD1, EIF1AX, STK4, SLC8A1, NLRX1, CD46, CD47,
TXNRD1, MAGEF1, KAT7, ITM2B, POLR2D, SREK1IP1, TEAD1, BLOC1S4, IDS, DLC1, RAPH1, GGCT, PSAT1, BCOR, HECW2, FBLN2, DDX3X, OAS3, CDC27, YTHDC1, LEMD3, TLK1, CPEB2, PURA, NTN1,
TRIM24, UFM1, TACC1, TOR1AIP2, VPS13A, PAFAH1B1, PPP4R4, MGAT4A, MMRN2, CCNJ, NUS1, ARID1A, CD99L2, FOXK1, PLPP6, CUL3, NFYB, ENY2, CROT, NKTR, ARID4B, DHTKD1, ZC3HAV1L, FGF13, LHFPL2,
EPB41L1, IBTK, MAP2, RNF169, MTREX, NUDT15, B3GNT2, SMPX, ROCK2, BCAP29, RAB3B, PRPSAP2, PIK3C2A, UCK2, RTL6, RHOA, CALB2, SMAD7, SORBS2, TM2D2, ZNF146, LPGAT1, IL6ST, TNFAIP3, TMEM87A,
KLF6, JOSD1, FDFT1, GADD45A, HELZ, MBNL2, ATP2A2, LYRM2, N4BP2, GNAI1, PRTG, SHTN1, VAMP1, CHERP, ITGB8, SLC39A14, AP3D1, SNTB2, BICD2, PPARG, SINHCAF, ATRX, BNIP2, ADAM23, ROBO4,
LMAN1, EIF4A1, PSEN1, GJA1, MMADHC, TENT2, CLIP1, MELK, RREB1, SKP1, CMTM4, IL6, PRPF40A, SLC7A6, ZNF260, ASAP2, GCFC2, CPOX, SLC13A3, CAMSAP1, TOMM22, SIRT1, ZNF17, FAR1, ANP32E,
DCUN1D4, TSPAN3, DCAF10, PRKAA1, CHM, SRPRA, CNOT6L, DEGS1, PIKFYVE, GPC1, NABP1, IGF2BP3, RHOU, GNS, PRUNE1, LATS1, LMOD1, TAF1B, PPM1G, STEAP2, NR3C1, RAB12, TDG, POM121C, TMED2,
CDKN1B, ZNF506, QSER1, PDE4D, SEC23IP, CHP1, RORA, TAF1, ARHGAP11A, CCNE2, CCDC186, SCD, STXBP3, DTD2, ATAD2, ZSCAN32, MAML3, HPS3, TMEM45B, ARL1, MTMR10, NR1D2, KIF21B, CREBRF, PNRC1,
ZDHHC18, CLDN11, SLC40A1, PNRC2, CABLES1, SRSF8, ZNF346, IMPA1, WNK1, PPP3R1, HPCAL4, ADNP2, NAP1L5, SRSF11, GJC1, GM2A, ZNF770, RABEP1, ZBTB34, TMEM248, SERBP1, CCDC85A, AGO2, GPM6A, UBE2Q1,
RBMXL1, RAB31, MTF2, STAM2, NPHP3, STXBP5, SUSD6, ANKRD50, BRWD1, PCGF3, PFN2, TAC1, PTBP1, RAP1B, KDM5A, ZNF10, APMAP, APPL1, GATAD2B, ADAMTS5, EFNB2, GFPT1, ZNHIT6, CXCL12, ZBTB43,
IPO8, LMBR1, COQ7, PRDX1, LPL, SVIP, MAN2A1, PPP1R3B, ITM2A, SOCS4, GALNT3, SOX7, CREBZF, HSPA13, FAM13A, SIN3A, HNRNPH1, STX2, TMEM41B, NFIA, RBAK, NTM, PBDC1, MSI2, NAA15,
SPRYD3, ANLN, TMEM256-PLSCR3, SLC18B1, AL139260.3, UBP1, MEIS2, CAAP1, ELAVL1, UBN2, OPN3, SLC1A3, MTURN, GPCPD1, MRGBP, PGM2L1, WSB2, UBA6, ZNF711, TXLNG, UBE4A, ANK3, SPARCL1, PHF6, IFRD1,
LNPEP, DCAF6, YIPF5, IRS4, SKAP2, MTCL1, CAVIN2, RYBP
